microRNA set: NONMMUG020961
Species: Mus musculus
Database: miEAA, NPInter mature

microRNAs (19):
- mmu-miR-665-3p
- mmu-miR-190a-5p
- mmu-miR-199a-5p
- mmu-miR-344d-3p
- mmu-miR-146a-5p
- mmu-miR-190b-5p
- mmu-miR-582-5p
- mmu-miR-32-5p
- mmu-miR-369-3p
- mmu-miR-340-5p
- mmu-miR-146b-5p
- mmu-miR-142a-3p
- mmu-miR-199b-5p
- mmu-miR-425-5p
- mmu-miR-144-3p
- mmu-miR-410-3p
- mmu-miR-489-3p
- mmu-miR-154-5p
- mmu-miR-344e-3p
